# JHOS-2

Organism: Homo sapiens
Source: Harmonizome dataset COSMIC Cell Line Gene Mutation Profiles
Set type: cell line
Association: gene-cell line associations by mutation of gene in cell line
Measurement: gene mutation by data aggregation

A immortal human ovary-derived fibroblast cell line cell that has the characteristics: Ovary serous adenocarcinoma. Said CA125, CA15-3 producing. (Cell Line Ontology, CLO_0051440)

Genes (482):
AACS, ABCA1, ABCA2, ABCA5, ABCB10, ABCB11, ABCC11, ABHD1, ACBD4, ACE2, ACKR5, ACO2, ACY1, ADAMTS16, ADAMTS2, ADAMTS20, ADAMTS9, ADAMTSL2, ADAMTSL4, ADSS1, AFF2, AFF4, AHCTF1, AHNAK, AHNAK2,
AHRR, ALCAM, ALG5, ALKBH8, ALMS1, ALPL, ALPP, AMPD1, ANKHD1-EIF4EBP3, ANKRD34B, ANKRD36C, ANKRD6, ANKRD60, ANO3, APOB, APOBEC3H, APOL5, ARG1, ARHGAP15, ARHGAP4, ARVCF, ATOSB, ATP7A, ATP7B, ATPSCKMT,
AVPR1A, B4GALT2, BAZ2B, BCLAF1, BEST2, BMS1, BRCA1, BRD10, BSDC1, C1QC, CACNA1D, CACNA1I, CACNA2D4, CAMK2B, CAPRIN2, CBX8, CCAR2, CCDC18, CCDC180, CCDC40, CCDC89, CD163L1, CD44, CD96, CDH22,
CDH9, CDK9, CDKAL1, CDKN1B, CEP250, CEP295, CFAP65, CFH, CHIT1, CHRD, CHRM4, CIT, CITED2, CLCA2, CLLU1, CNKSR1, CNTROB, COL11A1, COL19A1, COL1A2, CORO1C, CR1, CRB1, CRNN, CRY1,
CSF3R, CYP2A13, CYP7B1, CYTH3, DAPK1, DCHS1, DCST2, DGCR6, DGKH, DIAPH2, DIDO1, DISP3, DNAH1, DNAH14, DNAH5, DNAJB7, DNAJC18, DNER, DOCK7, DOCK9, DPH6, DPP8, DPT, DSC2, DSTYK,
DUSP22, DVL1, DYNC1H1, EBF2, ECEL1, EIF5B, ELOB, EML3, EPB41L3, EPCAM, EPHX2, ERGIC1, ERICH1, ERRFI1, ESX1, EXOC1, EXOC3L1, EXOG, EXTL1, FAM114A1, FAM20B, FAM3D, FAM53B, FASN, FAT3,
FBXL3, FBXL6, FCGBP, FHIP1B, FLG, FLNB, FLNC, FMN2, FOXO1, FYB1, GCNT2P1, GDPD2, GDPD4, GFPT2, GIGYF2, GMEB2, GNG2, GORASP2, GP9, GPATCH4, GPLD1, GPR158, GPT, GRINA, GRM7,
GTF2B, H1-2, H3C1, HCAR2, HCFC1, HDGFL1, HERC2, HIVEP1, HK2, HKDC1, HLA-C, HOOK2, HSPBP1, HTR2B, HYAL1, HYDIN, IAH1, IDS, IFI35, IL16, IL1B, IL1RAP, IP6K3, IQSEC1, ISLR2,
ITPR1, IZUMO1R, JARID2, KBTBD12, KCNC3, KCNG1, KHSRP, KIAA1671, KIF6, KIR3DL1, KLHL22, KLHL32, KLHL33, KLHL42, KMT2C, KMT2D, KMT5C, KNL1, KRT33B, LAG3, LAMA1, LAMB4, LANCL3, LCE1F, LDLRAD3,
LIAS, LMBRD2, LMF1, LMO7, LONP1, LRRC43, MAD2L2, MAG, MAPT, MARCHF2, MARCO, MAST4, MDN1, ME3, MED12, MEMO1, MET, METTL18, METTL2B, MGAM, MIA2, MIA3, MID1, MINDY2, MKI67,
MMP25, MRC2, MRPS6, MRRF, MTUS2, MUC16, MUC21, MUC6, MYBL1, MYBL2, MYCBP2, MYLK3, MYPN, N4BP2L2, NAA35, NAALADL1, NEFM, NEO1, NFS1, NFXL1, NIN, NLRP10, NOL10, NOTCH4, NR1H4,
NT5C1B, NTRK2, NUB1, NUBP2, NUDT17, NUF2, NUP133, NUTM2A, NUTM2D, NYNRIN, ODF2L, OGDH, OIP5, OPN4, OR10G4, OR2A5, OR4M2, OR5D16, ORC1, OTOF, OTUD4, PADI1, PALMD, PAPPA2, PARP4,
PASK, PATJ, PAX6, PBXIP1, PCDH15, PCDHA7, PCDHGA3, PCDHGB6, PCK1, PCLO, PCMTD1, PCNX3, PDCD11, PEX19, PGBD2, PHAX, PHF3, PLA2G7, PLXNA3, PLXNB3, POLA1, POLH, POLR1A, POLR2B, POM121,
PPFIA4, PPM1K, PPP2R5C, PPP6R3, PRAMEF2, PRELID1, PREPL, PRKAA1, PROX1, PRR5L, PRSS22, PSMA3, PSME1, PTGS2, PTS, PXDN, RAB5C, RALYL, RAPGEF1, RAPGEF2, RAPGEF3, RASA1, RASGRF2, RAVER1, RBL1,
RBM20, RCOR3, RETSAT, RHOT2, RNF19B, RNF212, ROBO2, ROBO4, RPE65, RPL10A, RRAS2, RRP8, RSPO4, RTKN2, RTL3, RUBCNL, RUSC2, RXRB, RYR3, SAMD9L, SANBR, SARDH, SCAF11, SCAF4, SCN3A,
SCN3B, SCN5A, SDF4, SDK1, SEPTIN12, SESN3, SFI1, SGCZ, SH3RF3, SINHCAF, SLC16A10, SLC28A3, SLC29A1, SLC29A2, SLC35E3, SLC35G1, SLC44A1, SLC4A4, SLC5A1, SLC5A7, SLC6A17, SLCO2A1, SLIT3, SMC5, SOX10,
SOX21, SP110, SPHK1, SPNS2, SPOCD1, SPTY2D1, SRMS, STAG2, SV2C, SYCE2, SYCP2, SYPL2, TAF4, TAF5, TAF7L, TARDBP, TBC1D2B, TCEANC, TCL1B, TCTN1, TENM4, TEX11, TEX13A, TEX14, TGM4,
TLK1, TLR9, TM9SF3, TMEM39B, TNC, TNIP3, TNN, TOMM20L, TP53, TPTE, TRANK1, TRARG1, TRIM66, TRIP11, TTC28, TTC38, TTLL8, TTN, TXNDC11, TYW1, UBE2C, UBQLN2, ULK4, USP29, USP31,
VCAN, VRK2, WFDC12, WNT2, WSB1, XPNPEP2, YLPM1, YME1L1, ZBTB35, ZC3H13, ZC3H7A, ZDHHC22, ZFYVE21, ZNF16, ZNF197, ZNF248, ZNF292, ZNF407, ZNF420, ZNF426, ZNF471, ZNF500, ZNF518A, ZNF519, ZNF587,
ZNF597, ZNF713, ZNF799, ZNF816, ZNF850, ZNF880, ZPBP
